Organism: Rattus norvegicus
Source: Rat Genome Database Pathway Ontology annotations
Evidence codes: ISO sequence orthology

Genes annotated directly: ISO from SMPDB (12):
Aldh1l1, Dhfr, Fpgs, Ftcd, Ggh, Mtfmt, Mthfd1, Mthfd1l, Mthfd2, Mthfr, Mthfs, Slc46a1

Pathway: hereditary folate malabsorption pathway
An autosomal recessive condition likely due to alterations in folate transport and exhibiting the symptoms of folate deficiency.
Identifier: PW:0002236
Synonyms: hereditary folate malabsorption disease pathway
Parent terms: is a folic acid deficiency pathway; is a malabsorption syndrome pathway
